# TFIIH-class transcription factor complex binding

Organism: Mus musculus
Source: Gene Ontology annotations
Aspect: molecular function
Evidence codes: IBA biological aspect of ancestor; IEA electronic annotation; ISO sequence orthology; ISS sequence or structural similarity

Binding to a general RNA polymerase II transcription factor belonging to the TFIIH complex, one of the factors involved in formation of the preinitiation complex (PIC) by RNA polymerase II.

Genes annotated directly (3):
- Gtf2e2 (general transcription factor II E, polypeptide 2 (beta subunit)): contributes to, IBA
- Hnrnpu (heterogeneous nuclear ribonucleoprotein U): enables, ISS; IEA; ISO
- Taf7 (TATA-box binding protein associated factor 7): enables, IEA; ISO

Identifier: GO:0001097
Synonyms: TFIIH-class transcription factor binding
Parent terms: is a RNA polymerase II general transcription initiation factor binding
